# lithocholic acid binding

Organism: Macaca mulatta
Source: Gene Ontology annotations
Aspect: molecular function
Evidence codes: IEA electronic annotation

Binding to lithocholic acid.

Genes annotated directly (1):
- VDR (vitamin D receptor): enables, IEA

Identifier: GO:1902121
Synonyms: LCA binding
Parent terms: is a steroid binding; is a bile acid binding
